Organism: Homo sapiens
Source: miEAA, miRPathDB GO Biological process mature

microRNAs (3):
- hsa-miR-125b-5p
- hsa-miR-128-1-5p
- hsa-miR-320c

microRNA set: hepatocyte proliferation
